# GGAAGCA

Organism: Homo sapiens
Source: miEAA, miRBase Seed family mature

microRNAs (1):
hsa-miR-6828-5p
